Organism: Homo sapiens
Source: Enrichr library Rare Diseases GeneRIF Gene Lists
Set type: genes associated with a disease
Resource: https://www.ncbi.nlm.nih.gov/gene/about-generif

Genes (199):
BMI1 EZR SIRT1 CCND1 PDPN FOXM1 CLDN4 CDKN2A TGFB1 ESR2 SYT1 PHOX2B MMP3 SSX2IP PRSS50 MMP2 GPNMB ANKRD2 SSX5 RB1 MAPK3 ELF3 HLA-A PIK3CA TNFRSF21
SOX10 IL34 PRKCQ VEGFA XRCC4 PTGS2 MYC NUPR1 MIR671 MAGEA4 PROM1 PIEZO1 CTAG2 PLAU NCOA3 CT83 SSX2 ANXA7 P2RX1 SIRT2 INHA ERBB2 S100A9 EGR1 ALK
BCOR GRIN1 IL6 FGFR3 FUS MAPK14 VAMP3 HRH1 RBM14 MUC1 KIT LHX4 CXCR4 MIR381 MIR17 MALAT1 SSX3 IL17A PML TNFSF10 NFKB1 ISL1 AKT1 SNAI1 ESR1
TWIST1 GPC3 CTNNB1 SOX9 EZH2 BCL2L1 ATR GRIA2 P2RX3 SNAI2 PLAC1 FZD10 HDGF ABCC1 GAP43 RAB3IP WT1 SSX1 SNAP23 XAGE1A CTAG1B MAML3 NFE2L2 MAGEC1 SCRN1
ABCG2 IGF2 TERT NES MAPK1 FXYD5 SHCBP1 CD274 CDH1 MUC4 TRAF3IP2 SSX4 MIR206 RAF1 MIR761 BCL2 NKX2-2 MKI67 EIF4EBP1 CD69 PAX8 JAK2 EED DMP1 PIAS4
FGFR2 SS18L1 TOP2A GAB1 NPY1R MET MIR4731 IGF1R CCNB3 PDGFRB CLDN7 SALL2 PDGFRA COL2A1 TBXT APC FLI1 TP63 CXADR MAGEA1 EGFR ANO1 TLR2 EPHB4 PTEN
CDKN1A BMP2 HGF ATF2 ABCB1 KEAP1 SS18 SMARCB1 CRK MYCN CEP290 MDM2 KDM1A ERCC5 MTOR KDR IL1B MME CRABP1 PROX1 CXCL8 AXIN2 SUZ12 PDZD4 SATB2
ERCC2 RASSF1 CCNA2 SYP TP53 AZGP1 TLE1 BIRC5 PRAME ZC3H7B MMP9 NR0B1 MAGEA3 GNRH1 FOLH1 GLI1 MIR765 CLDN5 CD248 MIR183 PAX2 MLH1 EWSR1 PDCD1

Gene set: Synovial sarcoma
